# negative regulation of calcium ion import

Organism: Mus musculus
Source: Gene Ontology annotations
Aspect: biological process
Evidence codes: IDA direct assay; IEA electronic annotation; ISO sequence orthology

Any process that decreases the rate, frequency, or extent of the directed movement of calcium ions into a cell or organelle.

Genes annotated directly (7):
- Ace (angiotensin I converting enzyme): involved in, ISO
- Crhr2 (corticotropin releasing hormone receptor 2): involved in, ISO
- Eppin (epididymal peptidase inhibitor): involved in, IEA
- Hes1 (hes family bHLH transcription factor 1): involved in, ISO; IEA
- Pawr (pro-apoptotic WT1 regulator): involved in, ISO
- Slc30a1 (solute carrier family 30 (zinc transporter), member 1): involved in, IDA PMID:15451416
- Spink1 (serine peptidase inhibitor, Kazal type 1): acts upstream of or within, IDA PMID:22228629; IDA PMID:2430282

Further genes annotated to more specific terms (6):
Cav1, Ppp3cb, Ppp3cc, Ppp3ca, Ppp3r2, Ppp3r1

Identifier: GO:0090281
Parent terms: is a negative regulation of calcium ion transport; is a regulation of calcium ion import
Regulates: negatively regulates calcium ion import
Child terms with annotated genes: negative regulation of calcium ion import across plasma membrane (6)
